# acetylcholine biosynthetic process

Organism: Homo sapiens
Source: Gene Ontology annotations
Aspect: biological process
Evidence codes: IBA biological aspect of ancestor; IDA direct assay; IEA electronic annotation; IMP mutant phenotype

The chemical reactions and pathways resulting in the formation of acetylcholine, the acetic acid ester of the organic base choline.

Genes annotated directly (3):
- SLC5A7 (solute carrier family 5 member 7): involved in, IDA PMID:11027560; IMP PMID:11068039; IBA; IEA
- CHAT (choline O-acetyltransferase): involved in, IBA
- SLC44A4 (solute carrier family 44 member 4): involved in, IMP PMID:23651124; IMP PMID:28013291

Identifier: GO:0008292
Synonyms: acetylcholine anabolism; acetylcholine biosynthesis; acetylcholine formation; acetylcholine synthesis
Parent terms: is a acetylcholine metabolic process; is a biosynthetic process
